Organism: Homo sapiens
Source: Harmonizome dataset GO Biological Process Annotations
Set type: biological process
Association: gene-biological process associations from curated gene annotations
Measurement: association by literature curation

Genes (27):
- EIF2AK2 (eukaryotic translation initiation factor 2 alpha kinase 2)
- TNFAIP3 (TNF alpha induced protein 3)
- PRDM1 (PR/SET domain 1)
- IRF3 (interferon regulatory factor 3)
- IL2RA (interleukin 2 receptor subunit alpha)
- IFT54 (intraflagellar transport 54)
- C1QBP (complement C1q binding protein)
- TSPAN6 (tetraspanin 6)
- PCBP2 (poly(rC) binding protein 2)
- LTF (lactotransferrin)
- IFIT1 (interferon induced protein with tetratricopeptide repeats 1)
- HTRA1 (HtrA serine peptidase 1)
- SIGIRR (single Ig and TIR domain containing)
- NLRX1 (NLR family member X1)
- TARBP2 (TARBP2 subunit of RISC loading complex)
- MICB (MHC class I polypeptide-related sequence B)
- NFKBIL1 (NFKB inhibitor like 1)
- DHX58 (DExH-box helicase 58)
- DEFB114 (defensin beta 114)
- SIRT2 (sirtuin 2)
- ITCH (itchy E3 ubiquitin protein ligase)
- TRIM38 (tripartite motif containing 38)
- TRIB1 (tribbles pseudokinase 1)
- CACTIN (cactin, spliceosome C complex subunit)
- PPM1B (protein phosphatase, Mg2+/Mn2+ dependent 1B)
- ACOD1 (aconitate decarboxylase 1)
- MUL1 (mitochondrial E3 ubiquitin protein ligase 1)

Set: negative regulation of response to biotic stimulus
Any process that stops, prevents, or reduces the frequency, rate, or extent of a response to biotic stimulus. (Gene Ontology, GO_0002832)
Link: http://amigo.geneontology.org/amigo/term/GO:0002832
